Organism: Homo sapiens
Source: DGIdb

Targets (7):
- AKT1 (AKT serine/threonine kinase 1): DTC
- ATP5IF1 (ATP synthase inhibitory factor subunit 1): TTD
- NFKB1 (nuclear factor kappa B subunit 1): DTC, TdgClinicalTrial
- RELA (RELA proto-oncogene, NF-kB subunit): DTC
- TAS2R46 (taste 2 receptor member 46): agonist; GuideToPharmacology
- TAS2R50 (taste 2 receptor member 50): agonist; GuideToPharmacology
- TAS2R8 (taste 2 receptor member 8): agonist; GuideToPharmacology

Compound: ANDROGRAPHOLIDE
